Organism: Homo sapiens
Source: Gene Ontology annotations
Aspect: biological process
Evidence codes: IEA electronic annotation; IMP mutant phenotype; ISS sequence or structural similarity

Genes annotated directly (3):
- TRPV4 (transient receptor potential cation channel subfamily V member 4): involved in, IMP PMID:26249260
- HOXA11 (homeobox A11): involved in, ISS
- GHR (growth hormone receptor): involved in, IEA

Further genes annotated to more specific terms (9):
- NPR2 (natriuretic peptide receptor 2)
- ATF2 (activating transcription factor 2)
- SOX9 (SRY-box transcription factor 9)
- TSKU (tsukushi, small leucine rich proteoglycan)
- STC1 (stanniocalcin 1)
- CTDSPL2 (CTD small phosphatase like 2)
- RARG (retinoic acid receptor gamma)
- NPPC (natriuretic peptide C)
- CER1 (cerberus 1, DAN family BMP antagonist)

GO term: cartilage development involved in endochondral bone morphogenesis
The process whose specific outcome is the progression of the cartilage that will provide a scaffold for mineralization of endochondral bones.
Identifier: GO:0060351
Parent terms: is a cartilage development; part of endochondral bone morphogenesis
Child terms with annotated genes: chondrocyte differentiation involved in endochondral bone morphogenesis (6); growth plate cartilage development (9)
